Simulium vittatum: curated Gene Ontology annotations
Source: UniProt-GOA
Evidence codes: ISS sequence or structural similarity

cytochrome-c oxidase activity (molecular function, GO:0004129)
- COII (Cytochrome c oxidase subunit 2): enables, ISS

mitochondrial inner membrane (cellular component, GO:0005743)
- COII: located in, ISS
